PD242703
Homo sapiens, Probes & Drugs

Targets (4):
- FFP: biochemical pActivity 4.05
- FTL (ferritin light chain): biochemical pActivity 4.65
- LMNA (lamin A/C): biochemical pActivity 4.45
- NCEH1 (neutral cholesterol ester hydrolase 1): cellular pActivity 5.96
